Organism: Homo sapiens
Source: DGIdb

Targets (10):
- CTDSP1 (CTD small phosphatase 1): DTC
- PLK1 (polo like kinase 1): DTC
- MAPK1 (mitogen-activated protein kinase 1): DTC
- NR1H4 (nuclear receptor subfamily 1 group H member 4): DTC
- NR1I2 (nuclear receptor subfamily 1 group I member 2): agonist; DTC, GuideToPharmacology
- VDR (vitamin D receptor): agonist; DTC, GuideToPharmacology
- NFE2L2 (NFE2 like bZIP transcription factor 2): DTC
- KAT2A (lysine acetyltransferase 2A): DTC
- SNCA (synuclein alpha): DTC
- GPBAR1 (G protein-coupled bile acid receptor 1): agonist; DTC, GuideToPharmacology

Compound: LITHOCHOLIC ACID
